# Amyloid Angiopathy

Organism: Homo sapiens
Source: Harmonizome dataset DisGeNET Gene-Disease Associations
Set type: disease
Association: gene-disease associations curated from genetic association studies
Measurement: genetic association by data aggregation from genome-wide association and other genetic association studies

Genes (9):
- TSHZ1 (teashirt zinc finger homeobox 1)
- PSEN2 (presenilin 2)
- MAPT (microtubule associated protein tau)
- APOE (apolipoprotein E)
- APP (amyloid beta precursor protein)
- TARDBP (TAR DNA binding protein)
- TTR (transthyretin)
- CST3 (cystatin C)
- PSEN1 (presenilin 1)

Link: https://www.disgenet.org/browser/0/1/0/C2931784
